Organism: Homo sapiens
Source: DIANA-TarBase v9

Targets supported by HITS-CLIP (113):
- DDX17 (DEAD-box helicase 17)
- HUWE1 (HECT, UBA and WWE domain containing E3 ubiquitin protein ligase 1)
- ZBTB18 (zinc finger and BTB domain containing 18)
- CLEC18A (C-type lectin domain family 18 member A)
- L1CAM (L1 cell adhesion molecule)
- AGL (amylo-alpha-1,6-glucosidase and 4-alpha-glucanotransferase)
- ANO8 (anoctamin 8)
- UBQLN2 (ubiquilin 2)
- MED1 (mediator complex subunit 1)
- COL12A1 (collagen type XII alpha 1 chain)
- HK1 (hexokinase 1)
- KCNK10 (potassium two pore domain channel subfamily K member 10)
- GIGYF1 (GRB10 interacting GYF protein 1)
- HTT (huntingtin)
- RFX3 (regulatory factor X3)
- OGT (O-linked N-acetylglucosamine (GlcNAc) transferase)
- CORO1C (coronin 1C)
- WDFY3 (WD repeat and FYVE domain containing 3)
- SAMD8 (sterile alpha motif domain containing 8)
- BTBD8 (BTB domain containing 8)
- ARIH1 (ariadne RBR E3 ubiquitin protein ligase 1)
- ADAM9 (ADAM metallopeptidase domain 9)
- BCAS3 (BCAS3 microtubule associated cell migration factor)
- FAT3 (FAT atypical cadherin 3)
- ANK2 (ankyrin 2)
- XRN1 (5'-3' exoribonuclease 1)
- RNF130 (ring finger protein 130)
- MAP4 (microtubule associated protein 4)
- MED17 (mediator complex subunit 17)
- FJX1 (four-jointed box kinase 1)
- BCL9 (BCL9 transcription coactivator)
- PTPRZ1 (protein tyrosine phosphatase receptor type Z1)
- KLHL24 (kelch like family member 24)
- ENSG00000255330
- KIF1B (kinesin family member 1B)
- UBE3C (ubiquitin protein ligase E3C)
- CREBBP (CREB binding lysine acetyltransferase)
- ILF3 (interleukin enhancer binding factor 3)
- SEMA4C (semaphorin 4C)
- LZIC (leucine zipper and CTNNBIP1 domain containing)
- RNF13 (ring finger protein 13)
- TNPO1 (transportin 1)
- NRIP1 (nuclear receptor interacting protein 1)
- SMARCAD1 (SNF2 related chromatin remodeling ATPase with DExD box 1)
- CAMKV (CaM kinase like vesicle associated)
- ARMC9 (armadillo repeat containing 9)
- KIDINS220 (kinase D interacting substrate 220)
- STX7 (syntaxin 7)
- TUG1 (taurine up-regulated 1)
- OBSCN (obscurin, cytoskeletal calmodulin and titin-interacting RhoGEF)
- MAPT (microtubule associated protein tau)
- XPO5 (exportin 5)
- DOCK3 (dedicator of cytokinesis 3)
- ADD2 (adducin 2)
- GPM6A (glycoprotein M6A)
- MTCL3 (MTCL family member 3)
- DHX29 (DExH-box helicase 29)
- GRIN2B (glutamate ionotropic receptor NMDA type subunit 2B)
- FMNL2 (formin like 2)
- CELF2 (CUGBP Elav-like family member 2)
- UGP2 (UDP-glucose pyrophosphorylase 2)
- ZNF281 (zinc finger protein 281)
- SLC1A3 (solute carrier family 1 member 3)
- TOM1L2 (target of myb1 like 2 membrane trafficking protein)
- VPS4A (vacuolar protein sorting 4 homolog A)
- RPSA (ribosomal protein SA)
- PCDH19 (protocadherin 19)
- NUDCD3 (NudC domain containing 3)
- DENND1A (DENN domain containing 1A)
- KLHL9 (kelch like family member 9)
- ETNK1 (ethanolamine kinase 1)
- MFHAS1 (multifunctional ROCO family signaling regulator 1)
- CARM1 (coactivator associated arginine methyltransferase 1)
- MAPK9 (mitogen-activated protein kinase 9)
- MORC2 (MORC family CW-type zinc finger 2)
- SP4 (Sp4 transcription factor)
- RBM5 (RNA binding motif protein 5)
- ZNF84 (zinc finger protein 84)
- ENSG00000284057
- GTF3C2 (general transcription factor IIIC subunit 2)
- KLHL3 (kelch like family member 3)
- ZNF706 (zinc finger protein 706)
- MAP1B (microtubule associated protein 1B)
- WASF1 (WASP family member 1)
- LGALS8 (galectin 8)
- TULP4 (TUB like protein 4)
- SH3RF1 (SH3 domain containing ring finger 1)
- ARMC1 (armadillo repeat containing 1)
- PRKG1 (protein kinase cGMP-dependent 1)
- SMYD5 (SMYD family member 5)
- KLHL26 (kelch like family member 26)
- PLXNA2 (plexin A2)
- PTCHD1 (patched domain containing 1)
- AKAP6 (A-kinase anchoring protein 6)
- ZBTB41 (zinc finger and BTB domain containing 41)
- GARS1 (glycyl-tRNA synthetase 1)
- F2R (coagulation factor II thrombin receptor)
- PLEKHA5 (pleckstrin homology domain containing A5)
- ENSG00000260914
- SOX11 (SRY-box transcription factor 11)
- CARS1 (cysteinyl-tRNA synthetase 1)
- RHOB (ras homolog family member B)
- VPS13D (vacuolar protein sorting 13 homolog D)
- LMNB1 (lamin B1)
- ELAVL3 (ELAV like RNA binding protein 3)
- RTN1 (reticulon 1)
- PTPRO (protein tyrosine phosphatase receptor type O)
- CYTH2 (cytohesin 2)
- SART1 (spliceosome associated factor 1, recruiter of U4/U6.U5 tri-snRNP)
- TMEM178A (transmembrane protein 178A)
- GRM3 (glutamate metabotropic receptor 3)
- GRSF1 (G-rich RNA sequence binding factor 1)
- AUTS2 (activator of transcription and developmental regulator AUTS2)

microRNA: hsa-miR-3913-3p
